hsa-miR-423-5p
Homo sapiens, Harmonizome dataset MiRTarBase microRNA Targets

Link: http://mirtarbase.mbc.nctu.edu.tw/php/detail.php?mirtid=MIRT038011
Set type: microRNA
Association: target gene-microRNA associations from low-throughput or high-throughput microRNA targeting studies
Measurement: association by data aggregation

Genes (168):
AAR2, ABCC5, ACTG1, AKAP13, AP3M1, ARHGAP32, ARHGDIA, ARL6IP1, ARPC1A, ATN1, ATP2B4, ATP5F1B, ATP6V1E1, BCCIP, BCLAF1, CCND2, CCNF, CCNI, CD81, CDKN2A, CEACAM6, CEBPB, CHD8, CLSPN, CLSTN1,
COPS7A, COPZ1, COQ6, CSDE1, CSTB, DAG1, DDX21, DDX24, DDX54, DIP2A, DLX5, DRAP1, ENTREP3, EPB41, EPM2AIP1, EPN1, ERRFI1, FAAH, FAM110B, FHOD1, FKBP4, GAPDH, GDF11, GGA3, GLUL,
GNG12, GPAT4, GTF2F1, GTPBP1, H1-2, H1-4, H2BC12, H2BC18, H2BC21, HES4, HIPK2, HNRNPUL1, HOXA7, IGDCC4, KCTD15, KCTD2, KIF1A, LMNB2, LRCH4, MED28, MFGE8, MICALL1, MIER2, MKNK2, MRPL34,
MT-ATP6, MT-CO1, MT-ND5, MTCH2, MTMR3, MYBL2, MYC, MYG1, NDE1, NDRG1, NECAP1, NEDD4L, NFKB2, NHERF1, NMD3, NME2, NOLC1, NOS1AP, NPLOC4, NSD1, NUTM1, PA2G4, PABPC1, PAK1, PAX2,
PCBP1, PDPK1, PGAM4, PKM, PLCB1, PMPCA, PNRC1, POLR3H, PPARGC1B, PPIA, PPIAL4G, PRMT2IP, PRPF38B, PRRC2A, PSMD6, PTMA, PTTG1, RABAC1, RC3H1, RCE1, REPS1, RGPD2, RNF139, RPL10, RPL18A,
RPL23A, RPS10, RPS15A, RPS2, RPS9, RTL8C, RUNX1, SACK1H, SALL1, SAR1B, SELENON, SF3B3, SLC48A1, SLC6A6, SLC7A2, SNX8, SQSTM1, SRM, SRP54, SRSF11, STRIP2, TDRKH, TEX2, TIMP3, TLNRD1,
TMUB1, TPGS2, TRIM28, TSLIG3A, TSPYL6, TUBB, UBE2D3, UBE2L3, ULK1, USP6, VAC14, WBP2, YARS1, YWHAZ, ZBTB34, ZFP36L1, ZNF655, ZYX
